Organism: Homo sapiens
Source: DSigDB
Evidence: approved drug, PubChem bioassay activity

Targets (9):
- PTGS1 (prostaglandin-endoperoxide synthase 1): IC50 1.313 uM
- BAZ2B (bromodomain adjacent to zinc finger domain 2B): Potency 50.1187 uM
- CYP3A4 (cytochrome P450 family 3 subfamily A member 4)
- CYP2C19 (cytochrome P450 family 2 subfamily C member 19): Potency 6.3096 uM
- AHR (aryl hydrocarbon receptor): Potency 24.5594 uM; AhR Potency (uM) 32.1281 uM
- PTGS2 (prostaglandin-endoperoxide synthase 2)
- CYP1A2 (cytochrome P450 family 1 subfamily A member 2)
- CYP2D6 (cytochrome P450 family 2 subfamily D member 6 (gene/pseudogene)): Potency 25.1189 uM
- CYP2C9 (cytochrome P450 family 2 subfamily C member 9): Potency 3.9811 uM

Compound: piroxicam
